Cerebrotendinous xanthomatosis
Homo sapiens, Enrichr library Rare Diseases AutoRIF Gene Lists

Set type: genes associated with a disease
Resource: https://amp.pharm.mssm.edu/geneshot/

Genes (95):
ABCA1 ABCB11 ABCG1 ABCG5 ABCG8 AGK AGT APOB APOE APP ASL BFSP2 C2 C7 C9orf72 CAD CAPS CASP1 CASP3 CBS CETP CIT CLCN2 CRYAA CRYAB
CRYBA1 CRYBB1 CYP11A1 CYP27A1 CYP27B1 CYP39A1 CYP3A4 CYP3A5 CYP46A1 CYP51A1 CYP7A1 CYP7B1 CYP8B1 DR1 ECD EPHA2 FGFR4 FH FOXM1 FYCO1 GAL GALC GALT GAN GBA1
GCNT2 GPBAR1 HLA-A HLA-B HNF4A HP HSD11B1 HSD11B2 ITCH KIT KLF4 LCAT LDLR LONP1 LRRK2 LYST MAK MALL MTHFR MYC MYH9 NPB NR1H2 NR1H3 PCSK9
PDHA1 PLAT POLG POR PRKN RIOX2 RNLS SMPD1 SMS SOX2 SP1 SPG11 SPG7 SREBF1 SRI STAM STAT3 TOR1A UBC WDR87
